Organism: Drosophila melanogaster
Source: Alliance of Genome Resources disease annotations
Evidence codes: IEA electronic annotation

Associated genes (1):
- fab1 (fab1 kinase): implicated via orthology, IEA based on PIKFYVE (Hsa)

Disease: Fleck corneal dystrophy
A stromal dystrophy that is characterized by numerous tiny, dot-like white flecks scattered in all layers of the corneal stroma and that has material basis in heterozygous mutation in the PIKFYVE gene on chromosome 2q34.
Identifier: DOID:0060448
Synonyms: CFD; FCD; Francois-Neetens corneal dystrophy, speckled or flecked; Francois-Neetens speckled corneal dystrophy; PIKFYVE-RELATED CONDITION
Parent terms: is a stromal dystrophy
